positive regulation of protein localization to endoplasmic reticulum (GO:1905552)
Mus musculus, miEAA, GO Annotations indirect mature

microRNAs (14):
mmu-miR-155-5p mmu-miR-199a-3p mmu-miR-709 mmu-miR-29b-1-5p mmu-miR-101a-3p mmu-let-7b-5p mmu-miR-758-3p mmu-miR-149-5p mmu-miR-214-3p mmu-miR-150-5p mmu-miR-181a-5p mmu-miR-182-5p mmu-miR-342-5p mmu-miR-182-3p
